PINK1 (PTEN induced kinase 1)
Homo sapiens, KEA3, PhosphoSitePlus 2021 library

Content: substrates from PhosphoSitePlus

Substrates (8):
BCL2L1, EEF1A1, LETM1, PINK1, PRKN, RHOT1, UBA52-RPS27A-UBB-UBC, ZNF746
